Organism: Sus scrofa
Source: Gene Ontology annotations
Aspect: biological process
Evidence codes: IBA biological aspect of ancestor; IEA electronic annotation

Genes annotated directly (2):
- A4GALT (alpha 1,4-galactosyltransferase): involved in, IBA
- B4GALT6 (beta-1,4-galactosyltransferase 6): involved in, IBA

Genes annotated directly: involved in, IEA (6):
DEGS1, FUT9, KDSR, SPTLC1, SPTLC2, SPTSSA

Further genes annotated to more specific terms (16):
B3GALT4, B4GALNT1, B4GALT5, FA2H, GAL3ST1, LOC397380, PLEKHA8, ST3GAL1, ST3GAL2, ST6GALNAC3, ST6GALNAC4, ST6GALNAC5, ST6GALNAC6, ST8SIA4, ST8SIA6, UGCG

GO term: glycosphingolipid biosynthetic process
The chemical reactions and pathways resulting in the formation of a glycosphingolipid, a compound composed of a ceramide backbone covalently linked to at least one carbohydrate moiety.
Identifier: GO:0006688
Synonyms: glycosphingolipid anabolism; glycosphingolipid biosynthesis; glycosphingolipid formation; glycosphingolipid synthesis; glycosylceramide biosynthetic process
Parent terms: is a glycosphingolipid metabolic process; is a glycolipid biosynthetic process; is a sphingolipid biosynthetic process
Child terms with annotated genes: lactosylceramide biosynthetic process (2); ganglioside biosynthetic process (12); globoside biosynthetic process (2); glucosylceramide biosynthetic process (2); galactosylceramide biosynthetic process (2)
